GO term: 5'-3' RNA helicase activity
Species: Arabidopsis thaliana
Database: Gene Ontology annotations
Description: Unwinding of an RNA helix in the 5' to 3' direction, driven by ATP hydrolysis.
Identifier: GO:0032574
Synonyms: 5' to 3' RNA helicase activity; ATP-dependent 5' to 3' RNA helicase activity; ATP-dependent 5'-3' RNA helicase activity
Parent terms: is a RNA helicase activity
Aspect: molecular function
Evidence codes: IEA electronic annotation

Genes annotated directly (2):
- SDE3 (P-loop containing nucleoside triphosphate hydrolases superfamily protein): enables, IEA
- LBA1 (RNA helicase): enables, IEA
